# molybdate ion transmembrane transporter activity

Organism: Candidozyma auris
Source: Gene Ontology annotations
Aspect: molecular function
Evidence codes: IEA electronic annotation

Enables the transfer of molybdate (MoO4 2-) ions from one side of a membrane to the other. Molybdate is the bivalent anion derived from molybdic acid.

Genes annotated directly (1):
- B9J08_003720: enables, IEA

Identifier: GO:0015098
Synonyms: molybdate transporter activity
Parent terms: is a transmembrane transporter activity
